GABRR1 (Homo sapiens): relations recorded in curated interaction databases

GABRR1 interacts with BCR (BioGRID) [PMID 16999686]; CSNK2A1 (BioGRID/HPRD) [PMID 12175859]; DNM1L (BioGRID) [PMID 16999686]; FEZF1 (BioGRID) [PMID 16999686]; GABRR2 (HPRD) [PMID 9153229]; ID1 (BioGRID) [PMID 12175859]; IP6K2 (BioGRID) [PMID 16999686]; MAP1B (HPRD) [PMID 11102469]; MAPK1 (HPRD) [PMID 12175859]; MYC (IntAct) [PMID 21150319]; P2RX2 (HPRD) [PMID 14660627]; PRKACA (HPRD) [PMID 12175859]; PRKCA (HPRD) [PMID 12175859]; PRKG1 (HPRD) [PMID 12175859]; SLC6A9 (HPRD) [PMID 10625616]; SQSTM1 (HPRD) [PMID 12431995]; TAX1BP1 (BioGRID) [PMID 16999686].